NAD DNA ADP-ribosyltransferase activity
Gallus gallus, Gene Ontology annotations

Catalysis of the transfer of the ADP-ribose group of NAD+ to a residue in double-stranded DNA.

Identifier: GO:0140294
Parent terms: is a pentosyltransferase activity
Aspect: molecular function
Evidence codes: IEA electronic annotation

Genes annotated directly (2):
- PARP3 (poly(ADP-ribose) polymerase family member 3): enables, IEA
- PARP1 (poly(ADP-ribose) polymerase 1): enables, IEA
